Organism: Homo sapiens
Source: DisGeNET, all sources
Class: Disease or Syndrome

Score 0.3 or more (3):
- TNF (tumor necrosis factor)
- CSF3 (colony stimulating factor 3)
- LMNA (lamin A/C)

Score below 0.1, mostly text-mined (48):
- CD34 (CD34 molecule)
- COL1A2 (collagen type I alpha 2 chain)
- DCN (decorin)
- FLI1 (Fli-1 proto-oncogene, ETS transcription factor)
- IFNG (interferon gamma)
- IL1A (interleukin 1 alpha)
- IL2 (interleukin 2)
- SELE (selectin E)
- TGFB1 (transforming growth factor beta 1)
- ABL1 (ABL proto-oncogene 1, non-receptor tyrosine kinase)
- ACTB (actin beta)
- BCL2 (BCL2 apoptosis regulator)
- BMP6 (bone morphogenetic protein 6)
- CCR7 (C-C motif chemokine receptor 7)
- COMP (cartilage oligomeric matrix protein)
- CCN2 (cellular communication network factor 2)
- GATA3 (GATA binding protein 3)
- GRN (granulin precursor)
- IFNA1 (interferon alpha 1)
- IFNA13 (interferon alpha 13)
- IFNB1 (interferon beta 1)
- IL6 (interleukin 6)
- CXCL8 (C-X-C motif chemokine ligand 8)
- ITGAV (integrin subunit alpha V)
- ITGB5 (integrin subunit beta 5)
- SMAD7 (SMAD family member 7)
- CXCL9 (C-X-C motif chemokine ligand 9)
- MMP1 (matrix metallopeptidase 1)
- CCL5 (C-C motif chemokine ligand 5)
- CCL11 (C-C motif chemokine ligand 11)
- CCL18 (C-C motif chemokine ligand 18)
- CCL19 (C-C motif chemokine ligand 19)
- SPARC (secreted protein acidic and cysteine rich)
- STAT3 (signal transducer and activator of transcription 3)
- TP53 (tumor protein p53)
- VIM (vimentin)
- LTBP4 (latent transforming growth factor beta binding protein 4)
- POSTN (periostin)
- LILRB1 (leukocyte immunoglobulin like receptor B1)
- BTG3 (BTG anti-proliferation factor 3)
- PART1 (prostate androgen-regulated transcript 1)
- BNC2 (basonuclin zinc finger protein 2)
- DEFB103B (defensin beta 103B)
- SKOR1 (SKI family transcriptional corepressor 1)
- MIR155 (microRNA 155)
- MIR196A1 (microRNA 196a-1)
- DEFB103A (defensin beta 103A)
- MIR483 (microRNA 483)

Disease: Localized scleroderma
UMLS: C0036420
